# Utp6 (UTP6 small subunit processome component) (part 1 of 2)

Organism: Mus musculus
Source: TFLink, small- and large-scale evidence

Targets (5754):
Cnpy3, Bet1, Cyb5r2, Zfp11, Mtres1, Dedd, Entpd1, Gnl3, Snx27, Mmgt2, Trappc6a, Sigmar1, Usp13, Sgo2, Pcx, Zfp180, Luc7l2, Cwf19l2, B3galt6, Frs3, Wbp1, Fdxacb1, Lrp12, Gmpr2, Il34,
Dph3, Spaca9, Tmed2, Odr4, 4930444P10Rik, Map3k2, Etv1, Hdac4, Vps26b, Snx14, Unc50, Dstn, Tmem177, Furin, Mccc2, Trim39, Kctd6, Anapc4, Ptbp2, Gsta4, Teddm2, Epc2, Barhl1, Abhd6, Btbd19,
Adam15, 4933424G06Rik, Sema4b, Copg1, Rhbdd2, Pcsk6, Tpcn1, Dapk3, Aph1a, Cyb5rl, Bak1, Atg2a, Prcc, Iffo1, Aldh18a1, Zfp414, Arhgap11a, Dtx3, Rcor3, Pon2, Myd88, Rbm19, Ppp2r3d, Riox1, H2-D1,
Syt1, Capzb, Polr3d, Gpr20, Slc5a6, Ndufa12, Dlg4, Pip4p1, Gpr176, Map4k4, Fam91a1, Mef2b, Pianp, Pnpla2, Ttc5, Kif20a, Zfp345, Lin37, Rasa3, Hsd17b7, Dnaaf5, Pitpnm1, Siae, Nhlrc3, Tgm2,
Slc31a2, Def8, Actr2, Etv5, Slpi, Lmf1, Ntmt1, Gnai2, Cox7c, Slc43a1, Prr5, Slc22a15, Smurf2, Thra, Pitpnb, Usp33, Mkks, Strip1, Prpf4, Mtfmt, Srsf2, Asf1b, Dctn1, Rimklb, Kpna1,
Rnpepl1, Aqp3, Actr1b, Ing4, Anapc15, Abhd16a, Ssbp4, Tesk2, Xab2, Tapbp, Kpna4, Agbl5, Mtarc2, Bhlhe40, Erlec1, Lacc1, Arpc1a, Serhl, Ipo9, Fbxo31, Arl5b, Chmp7, Rab24, Pigv, Cox8a,
Eri3, Jmy, Atp6v1d, Inava, Tmem167, Psap, Clec2d, Atp8b2, Mrpl1, Med29, Fastkd1, Pag1, Pnkd, Sh3rf1, Pcmtd1, Pcdhgb1, Tatdn1, Zfp106, Arrb1, Cnep1r1, Zc3h13, Nme4, Cryzl1, Gucd1, Rgl1,
Gorab, H2ax, H2ac4, Hmgcr, Taf4, Gys1, Fhdc1, Cyp7b1, Siral2, Cbx6, Gtpbp1, Lrrc34, Cdc123, Itgbl1, Acad9, Rabep1, Ccdc107, Ppp1r7, Itgb5, Rps6kl1, Nipa2, Micu1, Tubgcp6, Fgr, Fance,
Zfhx2, Fam78b, 9130008F23Rik, Ankef1, Ghitm, Rcl1, Tor2a, H2ac12, Baz1a, Wars1, Gatad2a, Paip2b, Necap2, Hspb3, Dll4, Maf, Fam229a, Rwdd3, Ints8, A830005F24Rik, Ticam1, Lins1, Phf20l1, Tubg2, Gcc1,
Mfhas1, Nr6a1, Mrps27, Slc18a3, Ddx54, Mrpl58, Hdhd5, Ccdc148, Bsdc1, Gnl3l, Rnf10, Cd68, Arvcf, Ubxn1, Tacc1, Trappc2b, Abr, Maskbp3, Cemip2, Plcg1, Rpl4, Tstd2, Mmp11, Nln, Gatad1,
Tle5, Cfap46, Casd1, Arrb2, Fbxw2, Arhgap26, Ino80b, Vma12, Rplp2, Marchf4, Hirip3, Snrpc, Plaa, Ccdc146, Hras, Mplkip, Cox20, Fam107b, Lhx3, U2af2, Rhbdl3, Dlg2, Coq7, Cdh10, Tex10,
Gatb, Uspl1, Decr2, Rab14, Crebzf, Ap1g1, En1, Hoxc6, Cactin, Lbr, Dnajc19, Ttk, Kctd9, Bdh2, Mex3b, Bin1, Tsen54, Atp5pf, Megf10, Anxa3, Rab30, Ankrd45, Upp1, Gps1, H2ac7,
Pax5, Kctd11, Man1a2, Inafm2, Ywhag, Stat3, Nudt14, Lars1, H2az1, Atp2c2, Fam78a, Rce1, Selenot, Maip1, Capn10, Rab1a, Tma16, Ilf2, Bax, Capza1, Plcxd1, Gm10964, Sdhc, Abcd3, Itga5,
Sarm1, Pold4, Rnft1, Zfp281, Znrf1, Ppp1r14d, Coil, Liat1, Mdm2, Fkbp5, Dnaja2, Rptor, Tmem223, Map3k10, Slc25a40, Prrg2, Nudt6, Aco2, Dlx1, Pcdhgc4, Snapc5, Mlxipl, Polr2m, Osbpl2, Rab11b,
Fip1l1, Arhgef10l, Fbxl12, Chpt1, Prim2, Inca1, H2ac22, Ring1, Ldha, Mfn2, Zcchc10, Apod, Mgat4b, Abl1, Tsn, H2ac18, Clu, Ermp1, Oscp1, Sv2c, Elp5, Tmem108, Slc4a8, Arhgef7, 6330409D20Rik,
Sgsm2, Abca17, P3h4, Rad1, Fhip2a, Oard1, Bin2, Tasp1, Purg, Uqcc4, Adh5, Anp32a, Capn7, Taf8, Cdin1, Mphosph9, Bckdha, Pold3, Gstm7, Zbtb21, Hnrnpu, Snx8, Pierce2, Phykpl, Tnfrsf11a,
Zfp719, Cbx2, Ctnnal1, Tpd52, Taf6l, Frmd4a, Stard5, Nf1, Cpz, Zfp998, Rlf, Eif2b4, Nckap5, Adat1, Xrcc4, Riok1, Tedc2, Gtf2a1, Dusp26, Fbxl9, Kremen1, Mettl4, Galnt10, Polr1f, Aars1,
Slc66a2, Ddx47, Dpyd, Cap1, Tmem63a, Ramacl, Camta1, Lyrm9, Grhl1, Maf1, Brms1, Atp8b3, Onecut1, Zbed4, Gm4792, Fos, Ldb1, Cul3, Kbtbd4, Gpi1, Ssbp2, Slc38a4, Pdss1, Elac1, Map2,
Usp12, Acot11, Tcp11, Pgpep1, 4930408O17Rik, Acvr1b, Ppp1r9b, Zdhhc4, Deptor, Arl14ep, Hmx1, Gid8, Hmgb1, Vps54, Ipcef1, Nat10, Lrsam1, Ttc29, Birc6, H2ac20, Scrt1, Sstr2, Ap1ar, Zc3h14, Nrxn1,
Kansl3, Cux1, Cpne7, Canx, Slc7a2, Kansl2, Zfp383, Cdc50b, Six6, Chrnb2, Cd63, Ccdc167, Lrrc2, Abcc2, Traf3, Prdm1, Fscn1, Lpcat3, Usp5, Zfp850, Terb2, Hnrnpa0, Nkx3-2, Clba1, Rabep2,
Slc1a1, Tmed10, Cep112, Nphp4, Mllt10, Cyb5d2, Ctdnep1, Bace2, Esco1, Pcdhga2, Ube2j1, Grip1, Zfp326, Ddb1, Yars1, Zscan26, Strbp, Derpc, Epha8, Zkscan5, Cep97, Ppm1l, Smpd5, Pex11a, Nsd2,
Tfpt, Fbll1, Anxa2r2, Akap7, Prkaa2, Rogdi, Ldah, Syn1, Cnr1, Kcnh2, Phldb1, Rabggta, Zbtb45, Trmo, Pigo, Eif4g3, Fkbp10, Atg5, Tspan15, Ccnc, Rab29, Mypop, Hmgb2, Tmem132a, Cyp1a1,
Wdr91, Slc7a7, Dnm2, Rab15, Ier3ip1, H2-T24, Nelfcd, Morf4l1, Mix23, Atpaf2, Crybg2, Zfp426, P4ha3, Tmem221, Pitx2, Ubac1, Mastl, Lias, Cpt1b, Haus8, Ctsz, Exph5, 2310009B15Rik, Btbd16, Erich5,
Cav2, Zfp36l1, Cebpg, Trappc4, Jmjd1c, Tmem242, Tmem229a, Scaf1, Lasp1, Sh3tc1, Cops5, Mertk, Rab3a, Tulp4, Hemk1, Mkrn2, Tiprl, Ppp5c, Mink1, Ppp2r5a, Chchd2, Cavin1, Wdsub1, Cdt1, Dppa4,
Zbtb26, Map3k9, 1110004F10Rik, Atp2b4, Usp2, Mcm8, Rpf1, Cysrt1, Mtarc1, Rcbtb1, Ndufaf1, Bag6, Naa35, Cep104, Intu, Gabarap, Sel1l, Slc25a24, Cdkl3, Mtmr6, Fam217b, Calm1, Fpgs, Hyls1, Bambi,
Trip4, Tmem170b, Pold1, Hspa13, Pcdhb2, Dmrtc2, Kbtbd6, Smg1, Soat1, Gne, Gm10762, Sh3bp4, Fzd1, Jcad, Rps23rg1, Slc67a2, Btbd10, Zscan22, Lrrc61, Atmin, Tap1, Sspo, Ccar2, Azin1, Lmo7,
Zfp457, Acaa2, Dnah1, Cdip1, Pwp1, Arpc5l, Clptm1l, Raph1, Rab20, Espn, Epb41l5, Rpl35, Ttpal, Cby1, Ankrd6, Wapl, Fra10ac1, Slc16a3, Pacs1, Casp6, Ampd2, Vsig10, Cmip, Ndufa5, Mapk4,
Gabpa, Anpep, Fras1, Bcl11b, Nphp3, Cks1b, Hipk3, Mycbp, Nudcd1, Med17, Reep4, Dab2ip, Nrg2, Ssc4d, Stil, Rmc1, Gfer, Commd1, Prdm15, Pgam1, Col18a1, Anxa11, St3gal3, Epc1, Tedc1,
Ndufaf4, Ascl2, Syngr1, Madd, Adcy7, Slc38a3, Ackr3, Pcdhga1, Prpsap1, Tmed7, Tcf7, Oas1c, Frs2, Tbc1d32, Tmem60, Pla2g5, Pagr1b, Zfp30, Rnf130, Afg1l, Fau, Fkbp6, Fkbp2, Fah, Hells,
Zfp976, Ybx1, Mrps23, Dpf3, Ift140, Sin3a, Agk, Arl6ip6, Gpalpp1, Optc, Timp2, Zfp763, Dhx33, Dusp8, Irf2bp1, Atp6v0d1, Rnpep, Parp3, Dpf2, Rigi, 4921504E06Rik, Gmcl1, Apmap, Edrf1, Raly,
Vma22, Bckdk, Lingo1, Tbc1d1, Caprin1, Cdh23, Cyb5d1, Ogt, Map7d1, Snx12, Prr36, Map1b, Kmt5a, Morf4l2, Cntln, Amfr, Safb2, Ramp2, Cert1, Eaf1, Slc17a5, Srsf1, Fam76a, Fam221a, Map3k12,
Arhgap22, Hook2, Xylt2, Egln2, Zfp467, Tmem59, Chchd5, Rnf126, Shld1, Bcl2l14, Zyx, Aatf, Syngr4, Nras, Slc60a2c, Nubpl, Acap1, Drap1, Abcb10, Timeless, Lysmd1, Nsmce2, Fmnl2, Ranbp17, Fbxo34,
Yipf1, Dda1, Spata2, Chd1l, Naa60, Ndufs1, Acox3, Frg1, Usf1, Dusp10, Ncapd2, Pkn2, Kctd1, Ccdc59, Ptp4a2, Catspere2, Nbeal2, Bmpr1b, Zfp639, Zcchc24, Wdfy1, Fzd3, Nme7, Samhd1, Crem,
Rimbp2, Fzd7, Zbtb6, Zbtb1, Popdc3, Tpmt, Clstn1, Gm8206, Sar1a, B4galt2, Pycard, Zfp446, Mis18bp1, Trnt1, Pias2, Hsph1, Lemd2, Necab3, Dipk1a, Pcbp3, Ccdc120, Armh4, Tmem128, Psmd14, Nufip2,
Itpripl2, Dctn5, Slc4a2, Tsr1, Yars2, Slc29a4, Sdccag8, Wac, Piga, Tox4, Cep44, Czib, Appbp2, Tspan9, Supt7l, Klhl9, Nif3l1, Fhit, Isca2, Mpg, Scyl3, Pdk1, Tbkbp1, Sez6l2, Pcyox1l,
Tbc1d10a, E030030I06Rik, Zw10, Ncaph2, Gabbr1, Vps33a, Zdhhc3, Pgap4, Vezf1, Arfgap1, Ddx39a, Tmem38a, Zfp507, Gpc4, H2bc3, Slc39a10, Hsd3b7, Tmem205, Srrd, Taf1c, Ift172, Lrrfip1, Dnmt1, Ap2m1, Zfp493,
Adk, Ints14, Zfp784, Trib3, Tmem106b, Oprk1, Flii, Atp1b1, Rhoq, Tmem129, Castor1, Rrp8, Ccdc92b, Zfp661, Trpt1, Rfx2, Stk11ip, Tbc1d13, Tlcd2, Phf23, Nyap2, Gpr153, Phf21a, Hmbs, Bcl2l1,
Gpatch1, Pik3r3, Tbc1d2, Chrna9, Slc25a39, Krr1, Tert, Wdr5, Mapk3, Hrh1, Usp1, Kif18b, Exd1, Ddx52, Mlf2, Slc16a6, Pcdha11, Pfdn4, Atp13a3, Tnfaip1, Rorc, Smndc1, H2ac8, Ndufb11b, Clpx,
Aox1, Rnf185, Kmt5c, Hnrnpk, Dtd2, Fer, Xpnpep3, Herpud1, Nipsnap1, Copb1, Trip10, Gtf2h3, Nt5c2, Smox, Emd, Zfp62, Josd2, Mturn, Nqo1, Ccnb1ip1, Ehbp1, Ndfip1, Cerk, Ism2, Top6bl,
Ilf3, Scnm1, Adi1, Rab4b, Pmpcb, Zfp46, Hsh2d, Mt2, Camk1d, Dph6, Cdc42ep3, Acadm, Wdr35, Nol3, Usp38, Gnas, Fam163b, Prelid2, Nell1, Pdia5, Myo1c, Rpl23, Maea, Odc1, Cdkn2a,
Stk4, Vps51, Olfm1, Arid3b, Arhgef1, Inpp4b, Rubcn, Mib2, Ccdc97, Zmym6, Rars1, Exosc5, Nrxn2, Slc39a7, Lpar2, Prkcg, Haus5, Ddx39b, Klhl12, Nynrin, Zfp458, Ncoa2, Ctdp1, Tigd2, U2af1l4,
Mapk11, Rbm45, Nme3, Tmem198b, Agtpbp1, Ywhae, Gm6658, Hps5, Mapk8ip1, Prpf4b, Pxt1, Tut7, H2bc7, Kmt2d, Ints10, Rbbp5, Ssu72, Cdc34, Mppe1, Uchl1, Ssbp1, Pde4c, Hspa5, Tomm5, Park7,
Zscan12, Fem1b, Itpr3, Eid2, Ncoa7, Mrpl43, Grin1, Daxx, Gstm1, Dlgap2, Rab13, Znfx1, Zfp384, Stxbp4, Tmem209, Ndrg1, Pcbp4, Ramp3, Cep350, Ugcg, Samd13, Phb1, Grm8, Sh3bgrl3, Slit1,
Pgap3, Fads3, Srcin1, Fyco1, Tmprss12, Mras, Acin1, Nup43, Zwint, Tcerg1l, Adpgk, Golph3l, Adra2b, Dync2li1, C1qtnf4, Tmem259, Phka2, Commd1b, Sec11c, Smg6, Nfatc2ip, Chst11, Dcun1d1, Hexb, Tas1r1,
Gpc1, Trappc1, Nebl, P4ha2, Nid2, Mcm6, Nlgn2, Hsd17b12, Agl, Ift80, Cryl1, Sharpin, Rbm42, Cers1, Tmcc1, Lbh, Catip, Ndufs5, Dimt1, Sulf1, Cdc37, Mast1, Tubb4b, Ascc3, Kdelr2,
Faxc, Lhfpl5, Ppp2r5e, Mxi1, Mcm3, Kcnq4, Tpt1, Nhsl1, Igfbp4, Rbpms, Txnl1, Usp22, Cd99l2, Atp1b2, Cntnap3, Bltp3a, Heatr6, Rnf212, Gsk3b, Morc2a, Tnk2, Psen1, Ccz1, Raver1, Apobec2,
Lhcgr, Tufm, Cyp1b1, Ghdc, Nifk, Ranbp6, Mcam, Vps26a, Eps8l1, Zfp24, Gpc2, Pdlim1, Psenen, Psmb3, Mrps35, Lgr6, 1700056E22Rik, Brox, Cep72, Nme5, Iffo2, Mecr, Pspc1, Polr1has, Ggnbp1,
Olfm3, Otub2, Papolg, Rrm1, Selenom, Arb2a, Limk1, Bicdl1, Slc4a7, Tmem123, Tap2, Zbed3, Extl3, Ccnd3, Rgs2, Coro2a, Met, Thumpd1, Rrn3, Rtn2, Limd2, Dennd1a, Fcsk, Atp5f1b, Glrx,
Trappc3, Mipep, Sgcb, Smim8, Tent4b, Rab5b, Tcf25, Lyzl6, Cttnbp2nl, Ate1, Trps1, Lmf2, Rax, Phf20, Iqank1, Celf3, Ociad1, Tpd52l2, Adamts3, Ppp2r2d, Dusp7, Abcb4, Trim8, Dusp1, Arl2bp,
Nsf, Amt, Mad2l2, Rhof, Bcas2, Nek1, Gm9776, Mms22l, Limd1, Cep57, Dnm3, Gfm1, Pbx1, Tspyl1, Cox16, Elovl5, Wdr73, Mfap1a, Uros, Cox6b2, Swsap1, Nudt17, Nqo2, Kdg4, Cdkn2d,
Sik3, Stau1, Cct7, Dhx40, Rnps1, Haus2, Metrnl, Ppm1f, Cul4a, Ribc2, Slco4c1, Smap2, Enox2, Birc3, Exo5, Fbxo8, Septin9, Ccnj, Dipk1b, Gm973, Poglut2, Sox21, Dhrs11, Mapk1ip1, Tut4,
Acot8, Enpp1, Pcdha12, Map2k5, 1700102P08Rik, Pef1, Reps2, Mindy1, Tinf2, Eya2, Nfkbid, Atg13, Riox2, Eif3g, Fbxo38, Casz1, Aptx, Cenatac, Alms1, 2610042L04Rik, Spink10, Hectd3, Fat1, Ddx41, Nrde2,
Phactr2, Smim7, Clcn6, Tspan5, Cep152, Ska2, Ak2, Tcf19, Prxl2c, Dot1l, Gart, Wiz, Hormad2, Map3k6, Cth, Gna14, Cyba, Lrrc24, Cfap97d1, Rbpj, Crybg1, Rbm6, Palld, Cradd, Brd2,
Hbq1b, Kifc3, Npbwr1, Chpf2, Ndrg4, Arhgap20, Ep400, Gm10717, Mrpl24, Gpatch8, P4hb, Gm2a, Cebpb, Pih1d1, Pakap, Atp5pd, Rarb, Ptbp3, Hoxa1, Ebna1bp2, Ppat, Hdgf, Exosc2, Tceanc, Csnk1a1,
Rnf145, Lhb, Rfc3, Spata17, Klhl21, Mief1, Sfmbt1, Gm20422, Rab4a, Btf3l4, Alkbh3, Henmt1, Mroh5, Pomp, Zfp3, Cflar, Napa, Recql5, Vbp1, 6820408C15Rik, Gm28043, Oprd1, Arhgap35, Aph1c, Srpk2,
Oplah, Dhx30, Dnajb13, Eif2s2, Sfrp1, Zbtb32, Smad3, Mast4, Cfap263, Dynlrb2, Accsl, Rad17, Spast, Kpna2, Cebpz, Adam9, Ube2e1, Zfp593, Ttc39d, Borcs8, Pgrmc1, Kctd5, Os9, Zdhhc17, Tmem19,
Smo, Mpc2, Plcb3, Gpam, Usp37, Arsg, Disp2, Cfap45, Mpst, R3hdm1, Mrpl3, Rps12, Fam131c, Wdr90, Nol7, Kcnj12, Arhgef4, Celf6, Cpne4, Obsl1, Kcnj4, Pxn, Uhmk1, L3mbtl3, Idua,
Mylip, Slc35b2, Srrm3, Ndufb7, Sh2b3, Slc35f5, Hmx3, Cpsf6, Sun2, Lyrm1, Pnn, Atp2a2, Psmd9, Tmem125, Trp53, Ddb2, Zfp54, Eprs1, Rnf227, Rfx5, Fry, Thoc3, Gtf2h2, Ccdc81, Fhod1,
Cd276, Pimreg, Eif2b2, Tent5c, Orc5, Psat1, AA474408, Commd7, Slc30a1, Carmil3, Prss50, Stmn1, Gm5447, Usp40, Plpp3, Efna2, Dido1, Sod1, Slc12a2, Pld1, Igf2bp1, Ckmt1, Gask1a, Sema4c, Dnttip2,
Pck2, Sft2d1, Brix1, Pnp, Rras, Casp9, Fam220a, Fam76b, Imp4, Agtrap, Cpne5, Tbce, Vamp3, Rps5, Vwa3b, Slc33a2, Rwdd2b, Nkain1, Olig1, Ndufs3, Lrrc14, Dusp3, Sash1, Patz1, Cc2d1a,
Fhl3, Upp2, Cdc20b, Smg5, Cdc42ep5, Naa40, Sub1, Gnai1, Slc16a14, Hoxc5, Actl6b, Alkbh7, Fastkd2, H2-M5, Crb1, Zbtb18, Gpr107, Dab1, Zfp146, Thap1, Asphd1, Zfp740, Cep250, Mettl23, Akt1,
Ptpn20, Slc1a4, Manf, Peli3, Bcam, Lrp5, Ttc4, Auts2, Tor1b, Fam234a, Hoxc10, Calm3, Efcab14, F8, Cln5, Ppp1cc, Nsl1, Phyh, Vps13a, Rfwd3, Gab1, Mphosph10, Hdgfl3, Ddx17, Stx16,
Mrps14, Ep300, B9d1, Zfp935, Pdlim7, Cep57l1, Ankrd46, Polq, Fstl5, Ndufs2, Pcca, Hes6, Hpca, Atp23, Bscl2, Gls, Dlg5, Apoe, Dhtkd1, Rem1, Tsc22d4, Gbx1, Panx1, Hbs1l, Socs2,
Lsm10, Ccer2, D3Ertd751e, Arhgef10, Bbs4, Ankrd24, Chadl, Kansl1, Scand1, Ubxn7, Sfn, Lgals3, Mmut, Ssmem1, Zmym1, Sdf4, Klhdc9, Brwd1, Champ1, Siva1, Igsf9b, Gemin8, Insm1, Tshr, Mttp,
Scp2, Tax1bp1, P2rx2, Nek6, Mest, Armc5, Smarcd3, Gnl1, Slc37a3, Adam2, Myl4, Zwilch, Gatad2b, Zfp623, Ttc14, Txndc15, Luzp1, Prr11, Slc49a4, Hspa2, Mtf2, Pten, Col23a1, Mex3d, Slc35a1,
Myg1, Mybl2, Zcchc2, Zfp637, Dnmt3l, Clic1, Whrn, Bdnf, Nrtn, Zc3h12c, Mapkbp1, Cfap58, Micall1, Pcgf3, Mier3, Surf6, Rpl19, Cdh22, Mpp2, Cd200, Greb1, Ovca2, Wnt4, Nup88, Taf3,
Foxj3, Polrmt, Rai1, Cdca3, Disp1, Pgm3, Zfp708, Xrcc5, P3h1, Pprc1, Otop2, Lrch4, Gmip, Daam1, Ltbp4, Pcdhga8, Mycl, Cnot8, Zfhx4, Snx1, Asb8, Eif4e1b, Septin7, Arid1b, Cox6a1,
Pan3, Hs3st2, Taf5, Scaf11, Fbxo16, Napepld, Tor1a, Camsap1, Pdia6, Prr13, Gm6871, Ano9, Sertad2, Cnot10, Surf2, Ube2k, Trappc6b, Hspd1, Retreg3, Kcnd2, Hs3st5, Taf1b, Morc1, Ube2b, Srgap1,
Fut10, Rbm38, Cdpf1, G6pdx, Pdcl3, Ndufa7, Mgat4a, Mrps16, Baz2b, Spa17, Iscu, Acp2, Map3k11, Tardbp, Rbbp9, Otud7a, Ppfibp2, Ikbkg, B3gnt7, Hs6st1, Capn8, Hoga1, Tada3, Bcr, Mlf1,
Crocc, Slc6a2, Pgap2, Pcdh1, Eef1g, Batf3, Fam133b, Mob1a, Myo18a, Slc25a3, Ephb1, Psmd3, Zcchc4, Anapc10, Med19, Ido2, C2cd2l, Golga7, Ntpcr, Rell1, Cyp2s1, Slc38a6, Mpc1, Acvr1, Mlana,
Ica1l, Mitd1, Sltm, Shb, H2bc12, Cuta, Otud4, Npnt, Cxxc1, Bcl2, Rab3b, C1qbp, Dlx2, Cfap299, Sergef, Msantd3, Eps15, Srsf10, Fancd2os, Egr1, Pdcl, Lmx1a, Tab3, Nemp2, Atf3,
4933408J17Rik, Bmf, Nudt5, Pih1d2, Arhgap29, Ndufv2, Pus1, Arfgap3, Zfp28, Srrt, Tpgs2, Ldlrap1, Ccdc12, Dag1, Tbc1d5, Grn, Rrs1, Pabpc4l, Zfp157, Map3k4, Gba2, Prkcd, Slc31a1, Zfp1006, Cfap144,
Ash2l, Slc26a2, Gm49342, Dnajc28, Tars2, Prex1, Zc3h11a, Nr3c2, Engase, Pknox2, Cpne8, Rex2, Cfap100, Hmcn2, Rpe, Pdpr, Arih1, Bcl10, Ddx49, Polh, Maff, Eef1akmt3, Dgcr6, Chtf8, Prkci,
Rab22a, Aste1, Gjc1, Trgv7, Selenow, Blcap, Mzf1, Naxe, Slc25a1, Oxnad1, Samd8, Ube4b, Atp6v0b, Snx11, Cebpa, Trim35, Syt13, Acot13, Itgb3bp, Ccdc134, Brms1l, Ppp2r5d, S100a4, Gm28778, Kcnip3,
Atp5mg, Taf1, Eml2, Heg1, Gpr135, Gpr173, Mrpl27, Vps28, Cnp, Tsc22d1, Aaas, Ube3d, Calhm5, Inpp5f, Gm20708, Eogt, Pgbd5, Bcl11a, Camk2g, Tst, Chkb, Sycp3, Tmem268, Farsa, Kcnma1,
Abtb3, Map1a, Gm5464, Stard10, Srp19, Ntn3, Sh3rf3, Sclt1, Tspan14, Sp6, Safb, Supt3, Zfp35, Amz2, Cyp39a1, Trmt13, Hspbap1, Ufsp1, Ovol2, S100pbp, Plekha4, Syt11, Pabir1, Rassf8, Elp1,
Nup62cl, Pars2, Pex26, Ccng2, Syt3, Cnbd2, Mpnd, Chic2, Tdrp, Rsad1, Rph3a, St8sia6, Gtf3c5, Uqcc2, Cr2, Slc12a7, St13, Kiaa0895, Cep192, Slc25a27, Dbi, Ampd3, Phldb3, 2810021J22Rik, Ctf1,
Zfp64, Ttll4, Tanc1, H1f0, Tnfaip8l2, Vps39, Akt3, Jakmip1, Ntng2, Trp53rkb, Esam, Epg5, Nup50, Sars2, Psmb1, Samd9l, Rab34, Pebp1, Dna2, Hydin, Ap1b1, Mrc2, Ddx20, Ehmt2, Elfn2,
Tmem107, Hexim2, Helz, Clip3, Triobp, Wdr81, Cchcr1, Slc35b4, Lpar3, Hs1bp3, Zc3h12b, Gpn1, Gpatch4, Itpk1, Ppp4r3b, Pms2, Tbp, Tcea2, Eif1b, Slc20a2, Tmem121b, Nomo1, Dnajb5, Use1, Fzd9,
Ppp1r3e, Gemin6, Cmtr1, Serinc1, Dhodh, Lpgat1, Pkp4, Arhgef39, Arhgap10, Kcns3, Setd1a, Sugt1, Pycr2, Usp8, Dnlz, Zhx2, Cstdc2, Klhdc4, Ank1, Sorl1, Zfp60, Tspan4, Smtn, Tmtc3, Muc1,
Ralgds, Asb1, Zfp943, Mynn, Nt5c, Zkscan2, Efna3, Sec14l2, Rps27, Tsen34, Gtf3c6, Fastkd5, Pnma8b, Svip, Tsc2, Fzd2, Arid1a, Kif2a, Rps3, Foxk1, F2rl1, Ubox5, Msl2, Speg, Sdcbp,
Gimap9, Ccdc122, Vps18, N4bp2l2, Zfp811, Slc39a11, Stk38, Plch1, Acd, Abca4, Ppil3, Zmym5, Cdiptos, Mtmr2, Ctnnb1, Nkapd1, Cd320, Dbn1, Arhgap27, Sez6, Wnt3, Cops8, Msc, Atxn10, Apela,
Fbxo42, Hspa9, Bcl2l11, Ralgps2, Rhou, Golgb1, Rexo1, Alkbh5, Bcl3, Tmed8, Tmem143, Tfeb, Rpl26, Atad2b, Mbd5, Fabp3, Ran, Mettl25, Pfdn5, Kctd3, Tsen15, Enah, Cars1, Pax8, Nabp2,
Prkag3, Ubl7, Agtr1a, Itm2b, Ctu2, Map3k3, Mafb, Ppig, Iars1, Nacc1, Ebag9, Dennd2d, Dcaf6, Mrpl20, Tpx2, Gins3, Mboat1, Gm10840, Pkp1, Mrpl36, Ndufv1, Cdc42ep2, Hdac8, E230025N22Rik, Rala,
Blmh, Zap70, Vipr2, Mon1b, Gm26938, Des, Slc39a1, Coq9, Cirsr, Mob3b, Mbd6, Rnf20, Esr2, Dnm1, Lcor, Gm11733, Ubtd1, Pdia3, Kcnk5, Pdcd6, Psmd4, Pawr, Bri3, Tmem175, Myl6b,
Hebp2, Gas7, Dynlt1, Aar2, Pcdhb5, H2ac13, Hnrnph3, Abt1, Trmt5, Llgl1, Wdr83os, Creb3l2, Ptgs2, Kin, Tomm34, Xrn2, Sema6c, Akt2, Emilin3, Khdrbs1, Alg1, Urb1, Naa50, Mff, Klf13,
Chchd1, Gadd45b, Mrpl15, Med18, Narf, Tram2, Slc25a28, Fbxw4, Slit3, Mettl1, Lyset, Pithd1, Tefm, Gm8113, Lsm1, Cdyl2, Anapc16, Styx, Ttyh2, Cnn3, Majin, Swi5, Zbed6, Fam110a, Grm2,
Utp4, Zfp985, Ice2, Mdc1, Rnf141, Tbl1x, Nfrkb, Nr2c2ap, Rps14, Syne3, Polr2a, Peli1, Nlrx1, Yme1l1, Adipor1, Vps72, Cldn3, Ino80c, Rad51ap1, Gdpd4, Uba52, Pigw, Ccdc38, Klf4, Alox12e,
Nherf2, Slc2a4, Drosha, Tbc1d2b, Slc4a1ap, Lig4, Cse1l, Rbpms2, Ppil4, Idi1, Klhdc8a, Prpf40a, Atp5mk, Unc13d, Kif1b, Xpo7, Zfp41, Cklf, Akap12, Irf2bp2, Gtpbp4, Clec4g, Ttll5, Zfp663, Vamp2,
Gm9817, Pwwp2b, Trf, Zfp536, Trim7, Trpc4ap, Slc6a21, Slbp, H2ac21, Cntnap5a, Gm26920, Pgs1, Rarg, Spink2, Slitrk5, Gm3468, Polr2c, Ap3s2, Zfp143, Flot2, Pdk4, Usf2, Psmc2, Inka1, Il1r1,
Cdk18, Clcc1, Vav3, Fam227a, Ptpn7, Jade1, Trpm7, Dpysl2, Ttc9c, Mtch1, Hmgn1, Riok3, Camkk2, Cltc, Tmx2, Ldlrad4, Myrf, Rab38, Sfr1, 4933428G20Rik, Gxylt1, Prr7, Pygo1, Cep89, Syt2,
Zfp777, Usp53, Npcd, Tnfrsf21, BB014433, Snap29, Strn3, Vcf1, Ttyh1, Emc2, Rfng, C2cd4c, Hint3, Cnnm4, Amdhd1, Vasp, Tmeff2, Fbxl18, Chuk, Nfya, Mpzl3, Mvb12b, Ube2s, Islr2, Brme1,
Kalrn, Ctsh, Mettl6, Yjefn3, Rmdn3, Zfp292, Cspg5, Dlec1, Esyt1, Kdm6a, Nnat, Cdadc1, Alk, Slc39a9, Ercc6l2, Lamc2, Snx16, Pabpc1, Snrk, Foxj1, Pcnx4, Gpatch2, Tns1, Prmt3, Flt3l,
Acp6, Secisbp2, Zbtb2, Ikbip, 4933430I17Rik, Mknk2, Fndc3b, Por, Sac3d1, Spta1, Ext2, Dcbld1, Nppb, Rps28, Ints6, Pms1, Ip6k1, Bhlhb9, Tesk1, Asgr1, Fsd1l, Dmrt3, Misp3, Insr, Dclk3,
Rhoa, Stk11, Ubp1, Taok2, Ell3, Ccdc61, Stag3, Klc1, Magi3, Tbc1d22a, Med4, Gpbp1, Tcea1, Sh2d3c, Ripk4, Polr2k, Fech, Guk1, Ints1, Ackr4, Foxa3, Duoxa2, Kcnq2, Abhd18, Ift46,
Tmem82, Spef2, Ddx4, Gltp, Stx18, Syne4, Pfkp, Foxq1, Zfat, Rnf220, Rabgap1, Sorbs2, St8sia1, Birc5, Brat1, Mllt11, Arhgap33, Clk4, Trim6, Ang2, Ddx18, Cfap97, Amdhd2, 2410137M14Rik, Bcl9l,
Tex2, Lsg1, Adap1, Lag3, Nudt8, Gosr1, Pde4dip, Prr3, Cers4, Myh14, 4930523C07Rik, Lrriq4, Mettl8, Flywch1, Cacna1e, Oip5, Ppm1m, Psmb9, Cfap77, Nipsnap3b, Mrpl41, Ginm1, Large1, Stk10, Arid3a,
Zfp866, Scaf8, Litaf, Gipc1, Psmd7, Zfr2, Opn3, Ppp6c, Nubp1, Arf4, Impa2, Rbl1, Surf1, Nol12, Mbd4, Psmd6, Prkaca, Fermt1, Cldn34c1, Dnajc30, Catsperg2, Hnrnpul2, Senp6, Cep131, Dnajc5,
Mical1, Polr2j, Kars1, Dnajc6, Asb6, Atg101, Srsf9, Slc16a9, Lrrc56, Ass1, Zfp759, Celsr1, Sumo3, Slc2a1, Rbm14, Sf3b1, Aplp2, Zzz3, Cdk5, Taco1, Ppp1r14b, Mterf1a, Prickle1, Nol11, Cyhr1,
Rpl9, Zfp580, Sohlh2, Cdh7, Pgrmc2, Apobec3, Asic1, Ramp1, Tspan1, Cep95, Pomgnt1, Cgref1, Lrrc46, Psph, Exosc7, Gamt, Lpp, Tmem79, Yes1, Rps10, Rspry1, Lama5, Ube2g1, Psmb7, Net1,
Dhx8, Phldb2, Psd, Gm21738, Ttc16, Kcnip2, Sh3bgr, Rps6ka6, Calcoco1, Slc12a5, Pals2, Atosb, Cntn2, Nfkb2, Arhgap21, Sec13, Nol10, Pbx2, Ints7, Atf1, Pi4kb, Cds2, Mtg1, Fgfrl1, Telo2,
Apol7a, Tmem131, Cox5a, Zfp367, Lman1, Kdm3a, Nsg2, Pex5, Smim14, Phlpp1, Tmem94, Riok2, En2, Traf5, Pmaip1, Snhg16, Zdhhc23, Zfp703, Spry2, Creld1, Mettl27, Celf4, Pou4f3, Pdk2, Commd5,
Deaf1, Rem2, Ttll10, Chst12, Cib1, Cinp, Zdhhc18, Hvcn1, Arsa, Chd1, Pigb, Igf2r, Gpr68, Drd4, Cercam, Defb29, Dhrs13, Cntnap5b, Sec16a, Ccdc158, Top2a, Ppp1r9a, Dop1b, Epb41l2, Mrpl4,
Eaf2, Nudc, Gm266, Smim12, Ube2e3, Casp7, Clk1, Tfip11, Tial1, Vps35l, Ippk, Ptpn12, Anapc2, Haus3, Ttyh3, Smarcc1, Anp32e, Syncrip, Trim26, Tdrd1, Snai1, Slc25a45, Pet100, Pcsk4, Mon1a,
Stip1, Atr, Pask, Churc1, Ap3b2, Abhd14b, Trex1, Trub1, Gm29427, Zfp871, Cramp1, Arhgef18, Prag1, Cntnap2, Stk40, Dram1, Aars2, Myh9, Rgl2, Kat6a, Sugct, Angpt2, Csnk1g1, Gprin1, Slc25a44,
Clybl, Tgif1, Rchy1, Zfp408, Itga6, Clcn2, Proser1, Arc, Gad2, Mapkapk3, Ap3m1, Sgo1, Ulk1, Tmem80, Tmtc2, Gm28557, Thap7, Polk, Alcam, Septin10, H2bc9, Gga3, Tktl2, Serpinb6a, Rfc1,
Lzts2, Golga5, Glra2, Ube2q2, Kctd4, Tmem44, Eef1d, Max, Kbtbd11, Syde1, Bdp1, Slk, Ppp3ca, Eif4h, Nudcd2, Dvl3, Podxl, Gstt2, Emc3, Mapkapk5, Tm7sf3, Inpp5e, Gclm, Zfp597, Prss23,
Ift56, Lrrc4, Fahd2a, BC051142, Pcnx2, Ftl1, Ncam2, Hddc3, Tbc1d9, Otud7b, Nusap1, Ccdc92, Glra3, Stk38l, Cracdl, Fam81a, Reln, Abtb1, Peak1, Ptprz1, Egf, Arid4a, Zdhhc9, Ptgr2, Uba6,
Nob1, Fblim1, Dtl, Tle1, Adgrb3, Slc9a2, Cstad, Sbk2, Zfp560, Ilk, Acly, Wdr74, Vgll4, Ppp1r18, Lamb3, Spic, Cibar2, H2az2, Izumo2, Nim1k, Csnk2b, Entpd6, Cacng7, Tcirg1, Xkr5,
Zfp280d, Anapc7, Thbs3, Vstm2l, Ppie, Coprs, Kif20b, Twsg1, Mrpl33, Spef1, Nes, Dus2, Mki67, Gstm5, Cyp51, Nmbr, Esyt2, Mtmr14, Tmed1, Elavl1, Aff1, Myo6, Snx3, Ggct, Sema3f,
Mfap1b, Eif4g1, Macf1, Rbbp6, Cmc2, Svop, Smad2, Zmym4, Pld2, Kif13b, Tmem38b, Pcid2, Zswim9, Dhrs3, Depdc5, Parp4, Pea15a, Rbm26, Nfe2l1, Arhgef2, Mrpl39, Gabpb2, Klf16, Pde4d, Flad1,
Tpbg, Harbi1, Als2, Palb2, Lhx9, Phyhipl, Fbxo46, Igf2bp2, Chp1, Prdm16, Hpse, Zfp105, Kndc1, Kif3b, Aspa, Rrp7a, Cope, Dppa2, Dynlt4, Cenpb, Syndig1l, Chtf18, Rhbg, Atp6v0a2, Tfcp2l1,
Zbtb25, Plk2, Tvp23a, Rad51d, Cdhr1, Hes2, Mgat2, Pias3, Atp2b2, Rpl11, Mrpl30, H4c1, Itprip, Neurod1, Adad2, Impdh1, Tbc1d8, Polg2, Exoc2, Nkain4, Abitram, Fut4, Rbks, Rps29, Tbc1d10b,
Epb41, Tmem179b, Nsun3, Gramd1a, Gm43552, Gdf1, Tph1, Pcdhgc3, Eef1b2, Fzr1, Hipk4, Ift20, Dcaf17, Kank2, Bsg, Rdh11, Ess2, Tfrc, Fbxw7, Grid1, Ccdc86, Syce1, Sqle, Arhgdia, Spata24,
Mymx, Paxbp1, Kctd12, Cyb5b, Mutyh, Zfand4, Slc38a12, Plpbp, Btg3, Cenpu, Mrps24, Dppa5a, BC049762, Fbxw10, Cdipt, Fnip2, Sack1e, Dusp22, Zbtb7b, Glod4, Rab11a, Zdhhc5, Epha1, Zfp710, Mboat7,
Fam193a, Mettl3, Polr1h, Fut9, Arv1, Fbxl14, Zbtb43, B230217C12Rik, Srsf11, Bivm, Cuedc1, Crnkl1, Rasgef1a, Dpysl5, Aebp2, Rad54b, Dnajc8, Hdac5, Cdca7l, Zfp553, Lsm11, Dele1, Efcab7, Tuft1, Ddx51
